Compound: BENZYLIMIDAZOLE
Species: Homo sapiens
Database: Probes & Drugs

Targets (14):
- CYP2D6 (cytochrome P450 family 2 subfamily D member 6 (gene/pseudogene)): cellular pActivity 5.7
- CYP11B2 (cytochrome P450 family 11 subfamily B member 2): cellular pActivity 5.75
- MAPT (microtubule associated protein tau): biochemical pActivity 4.35
- POLB (DNA polymerase beta): biochemical pActivity 4.75
- CYP19A1 (cytochrome P450 family 19 subfamily A member 1): biochemical pActivity 6.82
- QPCT (glutaminyl-peptide cyclotransferase): biochemical pActivity 5.15
- TBXAS1 (thromboxane A synthase 1): cellular pActivity 6.22
- CYP3A4 (cytochrome P450 family 3 subfamily A member 4): biochemical pActivity 4.11
- CYP11B1 (cytochrome P450 family 11 subfamily B member 1): inhibitor; cellular pActivity 6.22
- CYP1A2 (cytochrome P450 family 1 subfamily A member 2): cellular pActivity 6.7
- CAMC: biochemical pActivity 4.8
- CYP4Z1 (cytochrome P450 family 4 subfamily Z member 1): cellular pActivity 5.2
- CYP17A1 (cytochrome P450 family 17 subfamily A member 1): biochemical pActivity 4.35
- QPCTL (glutaminyl-peptide cyclotransferase like): biochemical pActivity 5.14
